Organism: Rattus norvegicus
Source: miEAA, GO Annotations indirect mature

microRNAs (8):
- rno-miR-1-3p
- rno-miR-124-3p
- rno-miR-17-5p
- rno-miR-195-5p
- rno-miR-206-3p
- rno-miR-320-3p
- rno-miR-338-3p
- rno-miR-98-5p

microRNA set: regulation of multicellular organism growth (GO:0040014)
